GO term: SUMO-specific endopeptidase activity
Species: Gallus gallus
Database: Gene Ontology annotations
Description: Catalysis of the hydrolysis of peptide bonds between an alpha-carboxyl group and an alpha-amino group within the small conjugating protein SUMO.
Identifier: GO:0070139
Parent terms: is a ubiquitin-like protein-specific endopeptidase activity
Aspect: molecular function
Evidence codes: IBA biological aspect of ancestor; IEA electronic annotation

Genes annotated directly (4):
- SENP1 (SUMO specific peptidase 1): enables, IEA
- SENP2 (SUMO specific peptidase 2): enables, IEA
- SENP6 (SUMO1/sentrin specific peptidase 6): enables, IBA; IEA
- SENP7 (SUMO1/sentrin specific peptidase 7): enables, IBA; IEA
